GO term: hydroxymethylglutaryl-CoA lyase activity
Species: Pseudomonas aeruginosa PAO1
Database: Gene Ontology annotations
Description: Catalysis of the reaction: (S)-3-hydroxy-3-methylglutaryl-CoA = acetoacetate + acetyl-CoA.
Identifier: GO:0004419
Parent terms: is a oxo-acid-lyase activity
Aspect: molecular function
Evidence codes: EXP inferred from experiment; IBA biological aspect of ancestor; IEA electronic annotation; IMP mutant phenotype

Genes annotated directly (1):
- liuE (3-hydroxy-3-isohexenylglutaryl-CoA/hydroxy-methylglutaryl-CoA lyase): enables, IMP PMID:16517656; EXP PMID:19597963; IEA; IBA
